PGR (progesterone receptor)
Homo sapiens, ChEA3, GTEx co-expression library

Content: the 300 genes whose expression follows the factor's most closely across GTEx samples

Co-expressed genes (300):
ADAMTS19, ESR1, HOXA11, HOXD10, EMX2, FRMD6-AS2, HOXD11, RSPO1, NXNL2, TMEM200B, SFRP4, HOXD9, PBX1, HOXD3, LCMT1-AS2, OSR2, KLHL13, ADAMTS19-AS1, BNC2, DENND2B, HOXD4, RERG, TBL1X, SULF2, EDNRA,
DCHS1, HOXA10, SNCAIP, TCF23, SYTL4, ISLR, GPR161, WT1, SLC37A3, KCNG1, NPR2, EMX2OS, ZNF516, AR, PRLR, ISOC1, FRMD7, PCDHB7, ADAM33, COL5A1, IL17RD, TRPC4, RAMP1, WT1-AS, LEFTY2,
RAP2C, IGFBP5, LINC02310, BCL9, LINGO2, LINC01139, TIPE3, PAWR, TCEAL1, FBXL22, MRGPRF, TSHZ3, MRGPRF-AS1, TCEAL4, ALDH1A2, TGFB1I1, PTGER3, CAPN6, FLNA, SOCS2-AS1, RIPOR3, NFATC4, FKBP7, EMILIN1, PTK7,
PCDHB12, PKD2, ADAMTS9-AS2, FOXL2NB, KANK2, ADAMTSL5, ACTA2-AS1, ACTA2, GUCY1A2, FREM1, MITF, SERTM2, DIO3OS, PCDHB9, POGLUT3, VPS13B, FBXL7, MEX3A, ZNF512, KCNMA1-AS1, CHRDL2, SETMAR, ZFTA, PCDHB15, CEP135,
RPRM, PTGIS, ZNF704, TTC28, MEIS1, PRICKLE2-AS1, FOXL2, LINC00994, RAI2, MASP1, SMARCE1, CCDC102A, TBC1D1, SMO, COL16A1, ZNF496, PDGFC, RAB11FIP2, ITGA11, SUPT20HL2, TMSB15B, CALHM2, TMEM200A, CUX1, PDS5B,
ATP2B4, COL6A1, MDK, COL6A2, PDLIM7, SNAPC2, ZNF280D, HEMK2, GULP1, STRA6, HAND2-AS1, LRP6, VGLL4, HECTD2, LONRF2, DDAH2, ILK, MARVELD1, TIMP2, SENP7, GLI2, MUS81, SLC24A3, TNRC18, NR2F2-AS1,
RAB23, PDZRN3, PABPC4L, RAP2C-AS1, SUPT20HL1, MIB1, RAB34, ADRA2C, YAP1, CTF1, PCDHB5, CTPS1, PCDHB8, ATP8B2, TRPC1, LTBP3, ADGRA2, CTBP2, PRDM5, TSPAN2, PIAS3, SIX5, GJC1, MINAR2, DORIP1,
GDF7, SSC5D, SERTM1, SPEF2, ANAPC4, SMOC2, METTL24, CPXM1, PPP1R12B, MIR503HG, PLEKHH2, SPART-AS1, P3H3, CD81, DVL2, PRDM11, MFAP2, GASK1A, PCDHB14, PCDHB6, ZNF559, KCNMA1, NPHP3, NR2F2, MMP11,
PCDHB18P, PCDHGA5, TIA1, SELENOM, LINC02102, KCNQ1OT1, CDKL1, NHS, TAGLN, COL27A1, SOX4, JAZF1, ZNF660, CNPY4, COL14A1, TBC1D19, ZNF618, AMIGO2, PTMS, SFRP1, STK26, BAG2, GFOD3P, IRAG1, TULP3,
USP3-AS1, SYDE1, SPIN1, GLT8D2, SETBP1, CACNA1C, ZNF665, CPED1, PRICKLE2, WFS1, XIST, CCDC8, LINC00908, C1GALT1C1L, SUN1, MAMDC2, STK3, ZNF333, MYADM, ZFX, LZTS2, A2M-AS1, DZIP1L, EFEMP2, MAGED2,
PHF2, C1QTNF7, SHISAL1, EPC2, TWSG1, RIMKLB, PCDHB10, MSH6, LINC01391, REM1, RERE, EBF4, TMEM9B, MEIS3, THBS3, DET1, CHST14, ANTXR1, CASP12, CRTAP, KIF7, HCG11, COL18A1, SERTAD4-AS1, PMEPA1,
VCL, LINC02171, GREB1, CNTLN, PRSS23, EPHB4, ASPN, ZNF727, TCF7L1, RAI14, MSRB3, NDN, ADAMTS10, EVC2, MSX1, SCARA3, SPEG, GAS1, SH3BGRL, CNN1, KLF3-AS1, MYOCD, ARMCX1, FILIP1L, RASL12
